microRNA set: oligosaccharide binding (GO:0070492)
Species: Homo sapiens
Database: miEAA, GO Annotations indirect mature

microRNAs (51):
hsa-miR-1256, hsa-miR-128-3p, hsa-miR-1297, hsa-miR-155-5p, hsa-miR-17-3p, hsa-miR-17-5p, hsa-miR-192-5p, hsa-miR-194-3p, hsa-miR-203a-3p, hsa-miR-216a-3p, hsa-miR-218-5p, hsa-miR-221-3p, hsa-miR-222-3p, hsa-miR-2277-3p, hsa-miR-26a-5p, hsa-miR-26b-5p, hsa-miR-29b-2-5p, hsa-miR-29b-3p, hsa-miR-3065-5p, hsa-miR-31-5p, hsa-miR-3681-3p, hsa-miR-3686, hsa-miR-3691-3p, hsa-miR-376a-5p, hsa-miR-3940-5p,
hsa-miR-410-5p, hsa-miR-4465, hsa-miR-4507, hsa-miR-4652-3p, hsa-miR-4677-3p, hsa-miR-4679, hsa-miR-4706, hsa-miR-4742-3p, hsa-miR-4743-3p, hsa-miR-4749-5p, hsa-miR-4760-5p, hsa-miR-4781-5p, hsa-miR-498-5p, hsa-miR-511-3p, hsa-miR-5697, hsa-miR-595, hsa-miR-627-3p, hsa-miR-630, hsa-miR-6507-5p, hsa-miR-6777-5p, hsa-miR-6793-5p, hsa-miR-6825-5p, hsa-miR-6889-5p, hsa-miR-7106-5p, hsa-miR-766-5p,
hsa-miR-8061
